Organism: Macaca mulatta
Source: Gene Ontology annotations
Aspect: cellular component
Evidence codes: IBA biological aspect of ancestor; IEA electronic annotation; ISS sequence or structural similarity

Genes annotated directly (4):
- DHX33 (DEAH-box helicase 33): part of, IEA
- GSDMD (gasdermin D): part of, IEA; IBA
- NLRP3 (NLR family pyrin domain containing 3): part of, IBA; IEA; ISS
- PYCARD (PYD and CARD domain containing): part of, IBA; IEA

Genes annotated directly: part of, IBA (5):
- NLRP1 (NLR family pyrin domain containing 1)
- LOC718576
- LOC706568 (caspase-1)
- CASP12 (caspase 12)
- LOC718594 (caspase recruitment domain-containing protein 8)

GO term: NLRP3 inflammasome complex
An inflammasome complex that consists of three components, NLRP3 (NALP3), PYCARD and caspase-1. It is activated upon exposure to whole pathogens, as well as a number of structurally diverse pathogen- and danger-associated molecular patterns (PAMPs and DAMPs) and environmental irritants. Whole pathogens demonstrated to activate the NLRP3 inflammasome complex include the fungi Candida albicans and Saccharomyces cerevisiae, bacteria that produce pore-forming toxins, including Listeria monocytogenes and Staphylococcus aureus, and viruses such as Sendai virus, adenovirus, and influenza virus.
Identifier: GO:0072559
Synonyms: NALP3 inflammasome complex
Parent terms: is a canonical inflammasome complex
